primary pulmonary hypertension
Xenopus laevis, Alliance of Genome Resources disease annotations

A chronic pulmonary heart disease characterized by an increase of blood pressure in the pulmonary artery, pulmonary vein, or pulmonary capillaries, among others, has symptoms shortness of breath, dizziness, fainting, leg swelling.

Identifier: DOID:14557
Synonyms: familial primary pulmonary hypertension; heritable pulmonary arterial hypertension; idiopathic and/or familial pulmonary arterial hypertension; idiopathic pulmonary arterial hypertension; idiopathic pulmonary hypertension; idiopathic pulmonary hypertensions
Parent terms: is a digenic disease; is a chronic pulmonary heart disease; is a pulmonary hypertension
Evidence codes: IEA electronic annotation

Associated genes (27):
- atp13a3.L (ATPase type 13A3 L homeolog): implicated via orthology, IEA based on ATP13A3 (Hsa)
- bmpr2.L (bone morphogenetic protein receptor type II L homeolog): implicated via orthology, IEA based on BMPR2 (Hsa)
- bmpr2.S (bone morphogenetic protein receptor type II S homeolog): implicated via orthology, IEA based on BMPR2 (Hsa)
- capns1.L (calpain, small subunit 1 L homeolog): implicated via orthology, IEA based on CAPNS1 (Hsa)
- cav1.L (caveolin 1 L homeolog): implicated via orthology, IEA based on CAV1 (Hsa)
- cav1.S (caveolin 1 S homeolog): implicated via orthology, IEA based on CAV1 (Hsa)
- fbxo32.L (F-box protein 32 L homeolog): marker via orthology, IEA based on FBXO32 (Hsa)
- fbxo32.S (F-box protein 32 S homeolog): marker via orthology, IEA based on FBXO32 (Hsa)
- fgfr2.L (fibroblast growth factor receptor 2 L homeolog): marker via orthology, IEA based on FGFR2 (Hsa)
- fgfr2.S (fibroblast growth factor receptor 2 S homeolog): marker via orthology, IEA based on FGFR2 (Hsa)
- il6.L (interleukin 6 L homeolog): implicated via orthology, IEA based on IL6 (Hsa)
- il6.S (interleukin 6 S homeolog): implicated via orthology, IEA based on IL6 (Hsa)
- mfn1.L (mitofusin 1 L homeolog): marker via orthology, IEA based on MFN1 (Hsa)
- mfn1.S (mitofusin 1 S homeolog): marker via orthology, IEA based on MFN1 (Hsa)
- mfn2.L (mitofusin 2 L homeolog): marker via orthology, IEA based on MFN2 (Hsa)
- mfn2.S (mitofusin 2 S homeolog): marker via orthology, IEA based on MFN2 (Hsa)
- ptgis.L (prostaglandin I2 (prostacyclin) synthase L homeolog): implicated via orthology, IEA based on PTGIS (Hsa)
- ryr1.L (ryanodine receptor 1 (skeletal) L homeolog): implicated via orthology, IEA based on RYR1 (Hsa)
- ryr1.S (ryanodine receptor 1 (skeletal) S homeolog): implicated via orthology, IEA based on RYR1 (Hsa)
- slc6a4.L (solute carrier family 6 (neurotransmitter transporter), member 4 L homeolog): implicated via orthology, IEA based on SLC6A4 (Hsa)
- slc6a4.S (solute carrier family 6 (neurotransmitter transporter), member 4 S homeolog): implicated via orthology, IEA based on SLC6A4 (Hsa)
- slc6a4l.L (solute carrier family 6 (neurotransmitter transporter), member 4 like L homeolog): implicated via orthology, IEA based on SLC6A4 (Hsa)
- slc6a4l.S (solute carrier family 6 (neurotransmitter transporter), member 4 like S homeolog): implicated via orthology, IEA based on SLC6A4 (Hsa)
- smad9.L (SMAD family member 9 L homeolog): implicated via orthology, IEA based on SMAD9 (Hsa)
- smad9.S (SMAD family member 9 S homeolog): implicated via orthology, IEA based on SMAD9 (Hsa)
- trim63.L (tripartite motif containing 63 L homeolog): marker via orthology, IEA based on TRIM63 (Hsa)
- trim63.S (tripartite motif containing 63 S homeolog): marker via orthology, IEA based on TRIM63 (Hsa)
